# regulation of exit from mitosis (GO:0007096)

Organism: Caenorhabditis elegans
Source: WormEnrichr library Coexpression Predicted GO Biological Process 2018
Set type: genes predicted for the term from their co-expression with genes already linked to it

Genes (166):
hcp-6, nhl-2, pkn-1, phf-10, lem-2, asd-1, snf-6, mrck-1, coh-1, top-2, ergo-1, lgl-1, cdl-1, mtm-3, clec-78, smc-4, swsn-1, lex-1, chd-3, apr-1, scc-3, mcm-7, cht-1, cdh-4, let-526,
dgn-1, cfz-2, unc-71, ama-1, ldb-1, ebp-1, sdn-1, spat-3, pig-1, ccr-4, pop-1, cyk-4, cbp-1, wwp-1, zfp-1, panl-3, rho-1, ssl-1, mys-2, grdn-1, apc-17, eya-1, cya-1, atg-9, aat-3,
alg-2, snrp-200, ani-1, kin-4, cmtr-1, isw-1, hel-1, gsp-2, tba-1, dpy-22, mig-14, npp-10, dpy-28, fzr-1, dlg-1, spc-1, src-1, tam-1, afd-1, dcap-2, ced-9, hlh-2, crb-1, mbk-2, ebax-1,
math-33, hcp-1, set-2, hbl-1, jmjd-2, mec-8, vab-1, lat-1, gld-4, wnk-1, hmr-1, efn-4, hrpa-1, cdt-1, gex-2, lin-66, capg-1, icp-1, plx-1, sax-3, scc-2, mel-11, sax-7, cpt-1, sop-2,
mel-28, sor-1, pqe-1, noca-1, cdc-25.2, lin-36, unc-84, ubr-5, tol-1, sup-26, sftb-1, dhhc-8, tlk-1, dpy-27, wve-1, gck-4, emb-5, hmp-2, taf-2, prp-8, csk-1, mcd-1, spt-5, cam-1, ten-1,
myrf-2, mep-1, sur-2, arid-1, let-711, hda-1, rme-6, sup-17, bet-1, hch-1, let-418, sam-10, smk-1, ced-11, set-16, ain-2, pbrm-1, unc-34, pat-3, ifet-1, hmp-1, lin-13, mab-20, cnt-2, unc-40,
set-26, ulp-2, wrm-1, npp-3, taf-6.2, let-765, dpff-1, rga-4, xpo-1, let-92, zen-4, gei-4, par-3, ntl-9, egl-27, atm-1
